Organism: Candida dubliniensis CD36
Source: Gene Ontology annotations
Aspect: biological process
Evidence codes: IEA electronic annotation

Genes annotated directly (2):
- CD36_64604 (aspartate/glutamate transporter): acts upstream of or within, IEA
- CD36_43440 (uncharacterized protein): acts upstream of or within, IEA

GO term: L-lysine transmembrane import into vacuole
The directed movement of L-lysine into the vacuole across the vacuolar membrane.
Identifier: GO:0090517
Parent terms: is a lysine transport; is a basic amino acid transmembrane import into vacuole; is a L-lysine transmembrane transport
